Organism: Rattus norvegicus
Source: Reactome, Enrichment Map gene sets
Note: members projected from human orthologs

Genes (25):
- Acan (aggrecan)
- B3gnt2 (UDP-GlcNAc:betaGal beta-1,3-N-acetylglucosaminyltransferase 2)
- B3gnt3 (UDP-GlcNAc:betaGal beta-1,3-N-acetylglucosaminyltransferase 3)
- B3gnt4 (UDP-GlcNAc:betaGal beta-1,3-N-acetylglucosaminyltransferase 4)
- B3gnt7 (UDP-GlcNAc:betaGal beta-1,3-N-acetylglucosaminyltransferase 7)
- B4galt2 (beta-1,4-galactosyltransferase 2)
- B4galt3 (beta-1,4-galactosyltransferase 3)
- B4galt4 (beta-1,4-galactosyltransferase 4)
- B4galt5 (beta-1,4-galactosyltransferase 5)
- B4galt6 (beta-1,4-galactosyltransferase 6)
- Chst1 (carbohydrate sulfotransferase 1)
- Chst2 (carbohydrate sulfotransferase 2)
- Chst3 (carbohydrate sulfotransferase 3)
- Chst6 (carbohydrate sulfotransferase 6)
- Fmod (fibromodulin)
- Kera (keratocan)
- Lum (lumican)
- Omd (osteomodulin)
- Prelp (proline and arginine rich end leucine rich repeat protein)
- Slc35d2 (solute carrier family 35 member D2)
- St3gal1 (ST3 beta-galactoside alpha-2,3-sialyltransferase 1)
- St3gal2 (ST3 beta-galactoside alpha-2,3-sialyltransferase 2)
- St3gal3 (ST3 beta-galactoside alpha-2,3-sialyltransferase 3)
- St3gal4 (ST3 beta-galactoside alpha-2,3-sialyltransferase 4)
- St3gal6 (ST3 beta-galactoside alpha-2,3-sialyltransferase 6)

Pathway: Keratan sulfate biosynthesis
Identifier: 10185725
